# CDK4

Organism: Homo sapiens
Source: Enrichr library BioPlex 2017
Set type: proteins that physically interact with the named protein or belong to its complex
Resource: http://bioplex.hms.harvard.edu/

Genes (23):
- CCND1 (cyclin D1)
- CCND2 (cyclin D2)
- CCND3 (cyclin D3)
- CDC37 (cell division cycle 37, HSP90 cochaperone)
- CDKN1A (cyclin dependent kinase inhibitor 1A)
- CDKN1B (cyclin dependent kinase inhibitor 1B)
- CDKN2A (cyclin dependent kinase inhibitor 2A)
- CDKN2B (cyclin dependent kinase inhibitor 2B)
- CDKN2C (cyclin dependent kinase inhibitor 2C)
- CDKN2D (cyclin dependent kinase inhibitor 2D)
- FKBP5 (FKBP prolyl isomerase 5)
- GFER (growth factor, augmenter of liver regeneration)
- GUSB (glucuronidase beta)
- HSP90AA1 (heat shock protein 90 alpha family class A member 1)
- HSP90AA5P (heat shock protein 90 alpha family class A member 5, pseudogene)
- HSP90AB1 (heat shock protein 90 alpha family class B member 1)
- HSP90AB3P (heat shock protein 90 alpha family class B member 3, pseudogene)
- HSP90AB4P (heat shock protein 90 alpha family class B member 4, pseudogene)
- JAK3 (Janus kinase 3)
- OGFR (opioid growth factor receptor)
- OGFRL1 (opioid growth factor receptor like 1)
- RCAN3 (regulator of calcineurin 3)
- VTN (vitronectin)
